# D-64131

Organism: Homo sapiens
Source: Probes & Drugs

Targets (9):
- CYP1A2 (cytochrome P450 family 1 subfamily A member 2): biochemical pActivity 7.0
- CYP2C9 (cytochrome P450 family 2 subfamily C member 9): biochemical pActivity 4.4
- CYP3A4 (cytochrome P450 family 3 subfamily A member 4): biochemical pActivity 5.1
- HDAC6 (histone deacetylase 6): biochemical pActivity 6.11
- KMT2A (lysine methyltransferase 2A): biochemical pActivity 4.4
- LEF: biochemical pActivity 6.2
- MEN1 (menin 1): biochemical pActivity 4.4
- TSHR (thyroid stimulating hormone receptor): biochemical pActivity 5.1
- TUBB2B (tubulin beta 2B class IIb): biochemical pActivity 6.28
